blood vessel endothelial cell migration
Homo sapiens, miEAA, miRPathDB GO Biological process mature

microRNAs (53):
- hsa-miR-101-3p
- hsa-miR-107
- hsa-miR-124-3p
- hsa-miR-125a-5p
- hsa-miR-126-3p
- hsa-miR-1277-3p
- hsa-miR-128-1-5p
- hsa-miR-128-2-5p
- hsa-miR-128-3p
- hsa-miR-130a-3p
- hsa-miR-132-3p
- hsa-miR-133b
- hsa-miR-138-5p
- hsa-miR-140-5p
- hsa-miR-144-3p
- hsa-miR-145-5p
- hsa-miR-146a-5p
- hsa-miR-152-3p
- hsa-miR-155-3p
- hsa-miR-155-5p
- hsa-miR-181b-5p
- hsa-miR-185-5p
- hsa-miR-195-5p
- hsa-miR-199a-3p
- hsa-miR-199a-5p
- hsa-miR-200b-3p
- hsa-miR-200c-3p
- hsa-miR-203a-3p
- hsa-miR-204-5p
- hsa-miR-206
- hsa-miR-218-5p
- hsa-miR-22-3p
- hsa-miR-221-3p
- hsa-miR-223-3p
- hsa-miR-27a-3p
- hsa-miR-27b-3p
- hsa-miR-296-5p
- hsa-miR-29a-3p
- hsa-miR-29b-3p
- hsa-miR-29c-3p
- hsa-miR-31-3p
- hsa-miR-31-5p
- hsa-miR-422a
- hsa-miR-424-5p
- hsa-miR-429
- hsa-miR-497-5p
- hsa-miR-503-5p
- hsa-miR-518a-5p
- hsa-miR-574-3p
- hsa-miR-624-3p
- hsa-miR-6838-5p
- hsa-miR-6877-5p
- hsa-miR-9-5p
